Organism: Homo sapiens
Source: singleCellBase
Tissue: Testicle

Markers, PMID 32283711 (4):
ACTA2, IGFBP7, PTGDS, TAGLN

Cell type: Epithelial cells, Testicle
Papers: scRNA-seq Profiling of Human Testes Reveals the Presence of the ACE2 Receptor, A Target for SARS-CoV-2 Infection in Spermatogonia, Leydig and Sertoli Cells
